GO term: negative regulation of striated muscle contraction
Species: Gallus gallus
Database: Gene Ontology annotations
Description: Any process that stops, prevents, or reduces the frequency, rate or extent of striated muscle contraction.
Identifier: GO:0045988
Synonyms: down regulation of striated muscle contraction; down-regulation of striated muscle contraction; downregulation of striated muscle contraction
Parent terms: is a regulation of striated muscle contraction; is a negative regulation of muscle contraction
Regulates: negatively regulates striated muscle contraction
Child terms with annotated genes: negative regulation of cardiac muscle contraction (1)
Aspect: biological process
Evidence codes: IEA electronic annotation; ISS sequence or structural similarity

Genes annotated directly (2):
- ATP2A1 (ATPase, Ca++ transporting, cardiac muscle, fast twitch 1): involved in, ISS
- GRK2 (G protein-coupled receptor kinase 2): involved in, IEA

Further genes annotated to more specific terms (1):
ZC3H12A
